Organism: Homo sapiens
Source: GTRD 20.06 (part 6 of 6)
Method: at least one ChIP-seq meta-cluster of the factor in the promoter, -1000 to +100 bp from the transcription start site

Bound genes, continued:
ENSG00000280671, ZBTB47, AL645924.1, ENSG00000274760, PRKRIP1, ENSG00000220131, MIR202HG, PRAME, TRIP4, SIGLEC10, TARBP1, TBX18-AS1, AC126763.1, SYPL2, AL355001.2, AL357314.1, ENSG00000251015, MTAP, SEC24C, GGH, GPT, LOC105369728, LINC01315, COQ2, AL139288.1,
PHKA2, FBXO34-AS1, NFATC1, ELAC1, C8orf82, PAM16, CLCN3, ODR4, TSC22D4, RN7SL26P, ENSG00000277072, ZFAT, AC097358.2, SHC2, MRPS27, ELFN1-AS1, IP6K1, LINC01780, ENSG00000227799, AQR, ATP6V1E2, ENSG00000230690, TIPIN, RNPEPL1, AL031587.4,
FAM50A, ENSG00000283251, PAOX, MARCHF6-DT, ENSG00000260735, NQO1-DT, RAD52, MLST8, PRKCD, CDAN1, ITGB4, GALNT7-DT, NEIL3, SNORD2, PCNX2, LHFPL5, SBF2-AS1, RN7SL43P, INHBA, SDAD1, ENSG00000282732, RNFT1, SV2B, TMC1, ARL6IP4,
AC024575.1, PHLDB1, VTI1A, UBFD1, NPHS1, ENSG00000258655, HOMEZ, NRN1, ADO, MIR6077, MRPL57P6, NOCT, SMOX, GOLGA4, AFG3L1P, EPS8L2, RP9P, NEIL1, SCCPDH, OFD1, IRGQ, CEP135, LZTFL1, DOT1L, SNX18,
LINC00662, ZNF441, ENSG00000215023, EXTL2, ZNF782, MIR4525, ENSG00000233588, WDR25, ENSG00000243766, SSPN-AS1, PLCB2, TMEM260, SLC22A4, CRELD1, ENSG00000245910, ZBTB43, AC092376.1, UTRN, PRELID3A, DOCK7-DT, TTC32, PDHA1, ENPEP, AP5S1, PRRC1,
SHARPIN, ENSG00000272693, HAPSTR2, SON, NUCB1, FBXO25, CPEB3, PLPBP, AC135048.3, KRT4, ZNF646, NHLRC3, SLC39A2, FAM161B, AC087388.1, CCDC71, CCDC7, QTGAL, ATP5PO, ZMIZ2, ENSG00000249240, ERLIN1, ILKAP, IL5RA, ZNF687,
COG4, CENPQ, ST3GAL3, WDFY3-AS2, STARD9, OTX1, ENSG00000225510, TONSL, ENSG00000261606, IDNK, ABTB1, AP000282.1, LRCH4, C3orf86P, H2BC5, MAPKAP1, FOXA1, DDX49, RPS27A, HMGN3-AS1, MRPL38, GNS, FZR1, MORN3, SLC8A1,
SINHCAF, CENPB, COBL, PTGR3, ARF6, COX7A2L, ZNF805, ZNF554, MRPS28, LOC645967, GPR161, MKLN1-AS, CLIC1, ENSG00000230061, POR, ENSG00000247381, ENSG00000261002, RN7SL688P, RNA5SP514, STKLD1, PHACTR4, CHORDC1, CREBBP, TRAPPC14, ENSG00000218980,
ENSG00000253455, RGS7, AL365295.1, NAA10, RNFT1-DT, HGH1, RTN4IP1, F2, TFPT, PLPP7, CCDC59, COPRS, ENSG00000249494, LGALS1, FAM162A, THOC3, RNF180, LNX1, PPP2R2D, IL17RD, FAM110A, C1orf122, LINC01391, BISPR, AC098614.1,
COG1, FBXO6, ARSK, TNFAIP3, ZNF583, ENSG00000283265, RRAGA, ACER3, HSPB3, LUZP1, COQ4, AC116036.2, ENSG00000246323, AC106900.1, OSBPL10, ACTG1P25, TMX3, SPECC1L, NKRF, AC004656.1, CTSC, RANBP1, RNU6-536P, YBEY, ENSG00000261423,
ENSG00000203414, CRTC1, ARLN, PXDN, NCLN, MIR5091, KIAA0513, ERO1A, ANKRD55, MIR3659HG, ENSG00000254860, ENSG00000257137, MRPL30, TP53I11, HNRNPH3, CENPS, AC079447.1, RNU1-103P, RNF8, CT83, LINC00937, OAS3, TFAP2A, LITATS1, ZPBP,
TPRA1, RPS24P12, SORT1, RPS3, PRRC2A, CCDC107, UBE2E3, CISH, INO80C, ENSG00000248554, SURF1, EML1, TDRP, EYA3, ACSF2, HOXA4, GTPBP3, TP73, LINC01124, SOX9, RNF170, CCDC183-AS1, ADCY2, ADCY8, C20orf96,
COPS3, AC020928.2, LOC112268270, HRAS, SULT2B1, DUSP3, MTR, PPHLN1, NT5C3A, ZNF532, RNH1, C2CD2, ZNF395, APRT, LINC00574, FGFR2, L2HGDH, PRMT1, SLX4, SYT7, MIR425, CATSPERQ, AC134682.1, LINC01029, MIDEAS,
AFG1L, HSD17B8, CD164L2, RN7SL2, LGALSL, PAG1, PYCARD, FAUP4, LINC02055, CCDC183, SPHK2, PCGF5, MCPH1-DT, AL592071.1, ZNF793-AS1, PFDN6, ENSG00000214646, AC007950.2, ZNF528, DCUN1D1, EOLA1, ENSG00000225975, PMS1, ARHGEF12, ARMC9,
ANKRD33BP1, H2BC8, PALB2, ZBTB20, COBLL1, DPH5, ZNF408, CELSR1, OR7E91P, NTAQ1, OR4A18P, SLC24A1, CDK8, GPR19, ANKRD10, ANKRD16, NFE2L1-DT, RFPL2, IKZF5, MTF1, COQ7, LL22NC01-81G9.3, B4GALNT1, GPR176, CALM2,
AC016027.1, EIF1, ENSG00000268364, C6, ENSG00000279283, NPHP3-ACAD11, TBX5, CDK20, HES2, ENSG00000219604, ECM1, ENSG00000250264, AC073508.3, SH3GL1, MRPS24, PHF21A, ZC3H12A, AC005332.2, TRUB2, SRGAP2, PTPN20, KIAA1191, C6orf47, IL23R, ASXL1,
HOXC-AS1, CD99, GSDMC, MEMO1, ENSG00000276609, OFD1P17, RASSF7, ATP2B1, ATP8B1, RASGEF1A, IER5L, FBXL5, ENSG00000281501, KCNT1, CALR3, RBM41, TOMM5, CLEC9A, CD109, RPL31P17, PIGBOS1, SYNPO2, TNPO3, TTPAL, POLR1A,
SPATA20, AC243585.2, BCL2, BICD1, CHDH, CTDSP2, CYCSP52, KCNQ2, ENSG00000224032, MSL2, AL162713.1, CERS2, ENSG00000225905, TM9SF2, PEBP4, ENSG00000259130, SRA1, ZNF511-PRAP1, DCAF12, HMGB2, HK2, SH3GLB1, PFAS, TP53BP2, UBR1,
NDUFS5, ME1, SELENOH, MVK, AEN, GNB1L, RNF20, NME7, C9, NSMF, LMX1B-DT, LARP1, MACROH2A2, SLC16A6, PHC2, FAM21EP, AC142472.1, AIG1, ZNF677, RHOT2, PHKA1, KCTD20, KIAA0586, EIF4E3, SMPD4,
CD99L2, NUFIP1, HOXD1, THTPA, ZNF768, HTRA3, BICRA-AS2, SACK1F, ENSG00000267552, ENSG00000245768, PLEKHA6, HIKESHI, PANK3P1, PIK3IP1, FBXO3, PCTP, MARCHF10-DT, ADPRS, CUL3, TOMM22, CTSF, DAGLA, ITPR1, ARHGEF11, PPRC1,
WDFY3, PCDH8, MED21, TMTC1, ENSG00000233672, PLEC, RN7SKP68, ENSG00000226435, TGS1, HIPK1, PRPSAP2, AC105219.2, RPS4XP11, CENPL, NOL7, COX6B1, E2F3, IMPDH2, C1orf53, PRORSD1P, CDADC1, CATIP-AS1, SNAPC5, PPP1R3G, SP3,
LINC01082, RAB11A, SCMH1, NYAP1, GYPC, GRINA, AC091965.1, TTC3, DNAJC8, MSH6, LOC100419318, ZNF284, MSMP, SLC22A31, SRSF9, LOC105377134, SNORD95, GZF1, MIR200C, HMG20A, ATAD3B, ITGB8, SUGT1P3, CAPRIN1, WRNIP1,
RAD51C, KIF3C, CREB3L2, ENSG00000274934, PCNP, ACAP1, FAM222B, THUMPD3-AS1, FABP5P6, LIMK1, DUSP2, CYP27B1, DZIP1L, AURKA, METAP1, UBN1, ENSG00000262481, LOC124903629, CDIPTOSP, AC117386.2, VSIG10, SELENON, SLIT2, RASL11A, GMFB,
AC087280.2, PKP4, ARHGDIG, LOC100420066, RDH11, TATDN1, MRPS33, ATRNL1, ASAH1, CASC3, IL24, RGS12, BTG2, AL160163.1, ENSG00000224897, QDPR, KIF21A, MTUS1, MRPL21, NDUFB3, RN7SL254P, LTBR, ZNF808, FAIM, ARMH3,
ULK1, TBL2, TXNDC9, AC245014.3, TYRO3, ZNF7, WASH3P, NAA25, ENSG00000219201, AL365361.1, AC107926.1, ENSG00000139323, CFAP97, DNAJC7, MIR7-3, SPNS1, AL592494.1, VN1R13P, DOK3, ROCK2, LPAR2, ENSG00000234279, SFR1, PCAT19, MAGI1,
NNT, ENSG00000275630, SEC61A2, ERGIC1, CAMSAP2, UQCC6, NUDT4, PRORP, GABRA5, PPP1R13L, SRP14, MYADM, TCFL5, GGA3, HCN1, TLK1, FAM131B-AS2, ARL14EP, ENSG00000259788, ENSG00000256371, ARL6, TMEM273, UBAP2L, STX5, SMAD1,
TTC39C, SH2B3, CCDC175, ENSG00000242034, MARCHF1, CPT2, LOC101929270, SNRNP27, ZNF703, SENP2, URB2, ENSG00000273677, ENSG00000230067, C1S, NDUFAF8, COPB1, ENSG00000275875, SYN2, ZNF43, CBFA2T3, HDGF, ENSG00000272660, AC138646.1, CFAP298, HGSNAT,
MIR6090, PANO1, ENSG00000239523, IGSF11, TRIM16, ENSG00000241526, LOC732229, SULT1A1, ALDH3B2, AC015849.2, POLM, MPP1, AC087893.2, ENSG00000232445, NAA38, ENSG00000225511, VPS53, TMEM230, NR6A1, TEDC1, AL355472.2, TRNP1, PYGB, ZNF407-AS1, ZNRF1,
AC009309.1, KIF26B, FKBP5, ANKRD17, ROBO2, PFDN5, AP001160.2, RN7SL521P, RNU7-102P, IST1, STAT5B, SFXN4, ENSG00000257341, RPL5, BBOF1, PTPN6, GNG12-AS1, SLC30A9, H2AC25, FCHSD1, CNGA1, CCAR2, PIF1, MTRF1L, HERC6,
ENSG00000230185, LOC107987282, EXOC3, ENSG00000255326, CCN5, CHMP4B, DLG5, AC025580.3, ABCE1, MISFA, EEF1AKMT2, HINFP, CFAP299, MID1, ATP5MK, AMOTL1, AC110285.4, TH2LCRR, SERPINE1, RAB28, ARHGAP5, RN7SKP104, SLC44A4, TEDDM1, CDC34,
CFAP61, CBLL1, GSTT4, COL4A1, ACAA1, SIPA1L1, MIMS1, ENSG00000223725, DUSP19, SUSD1, ENSG00000226970, AHCY, PPEF1, NONO, AC145285.6, LINC01229, TLX1, KAT14, VPS13A-AS1, ENSG00000267144, AL445645.1, RECQL, NAA30, ZNF667, BZW2,
ENSG00000227952, ZNF214, NALF1, SEC61G, CLP1, CPLANE2, PEF1, ENSG00000168852, ENSG00000231251, COL6A1, CEP104, RNF217, ARL2-SNX15, PTF1A, PTK6, RAB35, SLC37A2, ENSG00000263212, RPL23AP51, TIMM50, MFSD1, LEAP2, LINC00426, GAD1, AK3,
CSF1, ENSG00000261431, ENSG00000280554, HAUS7, PDZRN3, CEP63, DCP1A, ENSG00000239539, ENSG00000186448, CNOT4, RASSF5, SSU72, DYRK1A, KLHL12, ANKS1B, RBM39, RRP12, CCNJ, EIF3L, NPY1R, AL359764.1, AC113189.1, SMLR1, CELSR2, ST13,
COX16, AC022784.3, FBN1, MRPS25, MRPS2, IGLV3-19, AGPS-DT, MICOS13, RHOJ, DENND1A, OLMALINC, P4HB, POLR2M, GK5, XKR9, ENSG00000237643, ENSG00000279613, ENSG00000231675, ZDHHC7, TRAPPC2, GFI1, CCDC88C-DT, AC010761.1, APTR, HOMER2,
TNPO2, ZGRF1, AP4E1, NDE1, PDLIM4, LAMA4, PDE6D, SMAP2, MIR3153, EWSR1, CTNNA1, LOC613206, HSPA1A, MIR7848, ENSG00000257126, MSRA, LOC105378333, AP001062.3, NEK5, RPRD2, AP001432.1, PPP1R16A, DPH6-DT, ENSG00000283515, GTF2I,
H2BC11, MRPL20, ZDHHC6, ST6GALNAC4, ENSG00000255139, KAT7, SMARCE1P3, MRPS21, ENSG00000242951, KIAA1671, CCDC194, FDXR, COL1A2, SNORD101, CTR9, ASAP2, AC044849.1, ENSG00000233203, ANKIB1, ENSG00000258128, WAS, TBC1D5, PEX39, ENSG00000230258, GRM3,
RNU6-1216P, ARNT, CPLX2, MTIF2, ZNF528-AS1, NR2F6, MAPT, MIR8059, ENSG00000259848, ENSG00000270506, TUSC2, SLC35E4, ENSG00000270149, ADPRHL1, SLC9A7, ENSG00000232368, ARMC6, LGR4, FUNDC1, CIMAP1C, ZNF800, VPS4B, ENSG00000200741, RSAD2, ENSG00000255213,
LINC00240, SMKR1, NTM-AS3, TOPORS, RN7SL461P, ZFHX3, ITGA3, SFXN2, PUS10, NDFIP2, COX6A2, GAS2L3, GRM4, PSME1, TSEN54, ENSG00000283138, AC009831.1, ELOVL3, ADAMTSL1, ZNF837, ZBTB48, CDK12, FADD, C2orf68, CFAP45,
HILPDA, ENSG00000255508, AC040904.1, AC023300.1, PTGR2, ENSG00000240359, AAAS, WDR48, RAD17, ENSG00000256035, SSBP2, ENSG00000272277, MRPL51, CNBP, UBE2V2, PIGL, VPS35L, SP6, SCRT1, POMT2, MIX23, TRPC4AP, GOLGA7, DDX46, C17orf100,
CFAP221, GSDME, MPDZ, SHANK2, RETREG2, SF1, RAB40C, KLHL18, PHC1, ENSG00000231292, GTF3C3, LOC124908064, SLC35E1, LACTB, CABIN1, BUD31, CUTA, SLC4A11, MTERF2, ZNF341-AS1, ZNF649, MAPK14, TYMP, MATR3, ENSG00000274547,
HFE, ENSG00000249141, CDC50B, PDZD8, LOC100420683, ENSG00000244239, NUDT2, PPP1R36, ZBTB9, CHID1, ENSG00000265060, TXLNG, ENSG00000256407, DDX19A, MOCS3, ZNF571, ZNF177, SLFN5, MED9, PRR9, ATG4C, CSTF2T, HAUS3, SYNCRIP, ZNF333,
IFT81, ZNF467, UEVLD, PRUNE2, SNORD46, XKR6, AOAH, ENSG00000213483, ZBTB37, CCDC61, OSTC, GIMAP7, SDHAP3, MICOS10, APOLD1, ZDHHC17, ZFPM1-AS1, CXorf38, ACTB, ACTR10, PXMP2, SLC39A3, ZNF826P, RRM1, TMEM170B,
LRCH3, DTD2, STOX2, PNPLA2, YIPF4, DOCK10, LINC01347, RNA5SP530, PSMD3, PTGFRN, CAMK2G, CLASRP, ENSG00000278013, KCNN3, PIM1, ENSG00000279617, DYNLRB2, MTERF1, FNDC3B, ENSG00000239881, BRD2, PRR14L, UBXN7-AS1, TOR1A, PRKAR1B,
VMA22, ENSG00000234336, STK11IP, ZNF91, TMEM219, RPL26P5, ENSG00000231120, TMEM131L, AC087664.1, KDM7A-DT, BHLHE40, SLC39A14, AC145207.7, SH2B1, POLR2J3-UPK3BL2, AC073896.4, LOC124902828, FAM107B, LOC105371240, SOX13, DYNLL2-DT, AC016773.1, GMNN, LSM1, ENSG00000270673,
ENSG00000227028, PARD6G, HIF3A, TIMMDC1, ARHGEF39, CPNE3, ABHD17C, CLK2, WDR45, SMC1B, PSMB3, VTRNA1-2, VIRMA, RASA1, TEP1, SCP2, EXOC7, AC004854.2, TASOR2, RHOBTB3, FOXN2, ENSG00000268643, SUV39H1, ERCC3, MFSD6,
WNT10A, SSR1, KLHDC2, DNAJA4-DT, AC007663.3, SLC25A24, LINC02762, MOGS, HOATZ, LOC105371062, NAGS, ZNF224, TACO1, AC022296.4, ATP1A4, IFI30, RNF207, SH3BGRL2, LPO, SH3GL3, ZNF83, AC012676.3, ARHGAP10, RAB2A, MOCOS,
FKBP8, FABP5P3, AC069185.1, DNAJB4, CLNS1A, CCDC125, AC139720.2, PRKAR1A, URM1, ORC3, ENSG00000260729, SOBP, BLOC1S5-TXNDC5, POLR2I, S100A6, CHEK2, ZNF778-DT, SLC35B4, LOC101060000, LINC01192, ATP2A3, OGG1, PRDM4, MND1, ENSG00000282996,
RGP1, LNPEP, AC093523.1, OSR2, C8orf76, AC239727.1, FANCM, AC008897.2, DNAJA1, ARK2C, ANKRD36, ENSG00000269321, OTUD7B, GSKIP, LMBR1L, GAS8-AS1, TTC13, ZNF90, HIVEP2, CSRP1, EBF4, CBX3P2, FBXO36, PRR5, SALL1,
CXCL2, PIGN, ENSG00000272822, LINC02846, ENSG00000272921, GORASP1, GRSF1, ENSG00000279406, USP15, TMEM69, SLC44A3-AS1, PRIMPOL, ZNF397, POPDC2, ENSG00000244653, ZNF888, TLX2, SAXO2, CRYBB1, ENSG00000269026, CSKMT, EFCAB5, ZNF552, TNIP2, ERC1,
ZNF84, HM13-AS1, POLD3, TMEM134, HMG20B, ARHGAP20, CDYL, ENSG00000256632, MAP4K5, TBCCD1, FOLH1, EGR1, MIR1260B, MELK, LBX2, RETREG3, SCAMP5, SPDYC, EVI5L, LRIG2, CCDC87, SMIM10, CNPPD1, PTPRE, ATXN1,
ENSG00000203804, LOC124904048, ENSG00000228998, MED22, PIGY, RAP2C, ZNF521, HADH, ENSG00000245526, PRPF3, HAUS8, TBC1D25, LINC00477, PABPC5-AS1, HOXA1, PPP1CB, ZNF529-AS1, ENSG00000248209, RNU6-9, ENSG00000197794, UBE2B, B4GALT1-AS1, LOC105376805, SERPINB1, ENSG00000223813,
RTKN2, ENSG00000250535, NPHP1, SUCLG1, AC136475.7, LINC01276, RPL39, TCP1, GJD4-AS1, CEBPZOS, PIGW, GABBR2, NFIA, AC147651.3, SERBP1P4, UQCC1, ENSG00000270719, SPDL1, CFAP100, ENSG00000217786, MIR6781, GARIN5A, RBMX, E2F5, ST13P4,
ZNF671, ENSG00000279781, PLEKHH3, APOBR, LINC01091, LY6G6F-LY6G6D, GEMIN4, ENSG00000280778, GIPC1, ZNF367, MRTO4, KMT2E, ENSG00000258999, ANKRD11, ENSG00000279601, H3C11, CD46, LOC124905134, CTU2, TTC21B, DHX16, HARBI1, ENSG00000256282, STXBP4, CYP1B1-AS1,
GAB2, SIGIRR, ENSG00000196295, AC091212.1, TMEM263-DT, FGF12, KDM5C, RAD23A, ATXN7, THAP3P1, FPR1, TRMT10B, C8orf58, PRICKLE2, PTPRU, IRF2BP1, TBC1D13, TGILR, PRKD2, MDFIC, RHOF, LAMP3, NDUFS4, MIR1302-5, AC006065.4,
ENSG00000255921, ERH, SERINC5, ENSG00000226519, MEGF6, ENSG00000261553, HDHD5-AS1, TOLLIP, SLC25A45, TMEM229A, PPIL4, TIMM17B, NMNAT2, MLXIP, RN7SKP29, VPS33A, AC016405.2, AC009686.2, YIF1A, TRIM68, RAB4A, HNRNPH1, SERTAD3, PAQR9, TP73-AS2,
TLDC2, ENSG00000250762, ARID3C, ENSG00000269110, ZNF587B, PAQR3, AC012313.9, EXOSC3, ENSG00000203709, AC022509.3, MIR584, RNF123, ENSG00000213133, MTBP, ENSG00000232457, NDUFB9, LOC101927908, ENSG00000253665, AC104664.1, MIR3678, ENSG00000271581, LRAT, PUM2, RNF31, MIB1,
TZMP1, LOC124900339, ZNF316, LINC02875, RNASET2, SLC30A6-DT, SIK2, SHISAL2A, RPLP2, SREK1IP1, DIS3L-AS1, PTEN, HSD17B12, ENSG00000272662, RNF32, S1PR4, CCDC112, TOP2B, ZNF830, EIF4EBP2, ENSG00000263934, ZNF500, MARK2, AL513211.1, P3H3,
CYP1B1, VOPP1, MPPED2, TSG101, AL359636.2, CDKN1B, PAIP1, XRCC5, ATG12, TRMT13, PSMG1, RAD51D, MCTP2, ENSG00000271698, ENSG00000275294, RREB1, TPO, HCCS, CPM, AC138207.4, VPS26C, ANKRD46, MALL, DYRK1B, ZNF252P-AS1,
COA8, CIPC, ZFAND5, AL158835.2, Z93930.2, CYREN, SAYSD1, ENSG00000256708, CBX4, CCDC136, SLC12A2, ZNF547, SLC38A6, ENSG00000227072, PDX1, ZNF771, CCDC18, BLOC1S3, ENSG00000245750, ZNF253, REXO5, BBS7-DT, GINS1, PPP1R37, NFE2L1,
PCMTD1, TRGV7, AC079070.1, SLC25A32, SPG21, GGA2, PAFAH1B2, MPLKIP, EOLA1-DT, MARCHF9, HOMER1, ZSCAN31, UBTD1, PCDHAC2, TSGA10, Z99943.1, METTL25B, GALNT6, HSCB, AC138811.1, LINC01629, A2M-AS1, ENSG00000272523, GNPDA2, SLC25A28,
TOM1L1, ARHGEF6, ODAD3, ENSG00000283580, RPL36P17, SRPK1, ENSG00000280255, BCR, LINC00301, SS18L1, ERMP1, NR2F2-AS1, RPL8, DGCR5-1, ANKRD39, SKP2, PPP1R12C, AGGF1, STX18-AS1, YAE1-DT, PLAA, LINC01399, ENSG00000279619, PPM1B, FKBP7,
ADAM28, B3GNT5, ASIC1, BEAN1, DICER1, ACTR3C, ICMT-DT, H4C1, TRAF2, EML4, LAMTOR2, CTAGE3P, LINC00339, SNTB2, LMNTD2, GORAB-AS1, UBA2, NDUFA6-DT, FHL3, SMAD7, WDTC1, SH3TC2-DT, PTPN18, NCBP3, MYO3B-AS1,
AC005832.1, AC007029.1, ENSG00000266959, SNHG26, MEAK7, GHITM, RNU5F-1, FZD2, STRN3, RBM34, ENSG00000266473, ACP1, ZBED5-AS1, ZNF69, PRSS16, AP004609.3, COMMD6, SPTY2D1, FANCA, DHRS1, ARFIP2, RNU6-238P, CC2D1A, LIPE, LOC100505942,
HVCN1, PLSCR4, TMED2, NICN1, ENSG00000250672, TSN, MMS19, MIR3181, ZNF672, LGMN, ENSG00000239445, AEBP2, RPL14, DNAAF6, ENSG00000227175, RAPGEF1, CNKSR3, CDPF1, ST7L, TBC1D30, CCDC92B, RABGAP1L, AC138466.1, DAP, XPO4,
ADNP-AS1, TCP1P2, PHF6, ENSG00000245552, TMEM123, INAVA, CIP2A, LOC101928087, RNU6-1232P, ENSG00000267797, NEDD8-MDP1, IFNGR1, LOC105373220, HBEGF, FAHD2A, PXK, RPS6P25, AXL, DDX11-AS1, LINC01970, BFSP2-AS1, AL390195.2, PECR, AL035701.1, LIMA1,
WWP2, SLCO4A1, ARHGAP9, HLA-H, WT1, CCNF, ARPC5, ENSG00000234784, HELQ, HOXB9, ENSG00000212127, CPXCR1, TIGD6, ENSG00000278934, EIF6, COQ8B, DENND4C, ENSG00000254979, KRT7, DDX3Y, STARD10, MRPS26, SPACA3, EIF4B, AC011840.4,
AL357033.3, ENSG00000230216, RAD23B, MIR7151, ENSG00000231726, RAC3, RN7SL191P, ARFIP1, LIG3, HDAC1, SBDS, CCNT1, KCNAB1, ENSG00000228015, NAGK, RIPPLY2, MYO1F, KCNIP3, PHF14, NOC2L, NCMAP, BORA, ENSG00000266933, RBM17, MNAT1,
RPTOR, PAMR1, LINC00964, FRMD3, AC211476.2, ENSG00000240875, FNIP2, BLVRB, TSLIG3B, STARD3, XPO5, CORO6, ENSG00000283352, MTCP1, ZNF324, PCYT1A, LOC124906892, ENSG00000199480, CDK3, ECHDC2, KCNJ2, GAS2, ENSG00000272081, SLC35F6, ENSG00000260944,
WNK1, MIR4787, PHLPP2, NUP43, ENSG00000250666, FAU, ENSG00000253966, SKAP1, AC051619.8, IFT25, ENSG00000225914, DNAH11, SDHAP1, CWC15, SNAP29, TRIM60P14, HERC2P2, EIF2B2, AGO2, PARP9, HES6, SNORD58B, KLK10, SPMIP8, NDUFAB1,
LINC02284, VLDLR-AS1, KDM5A, AC023632.5, RAB34, PDE3A, COL25A1, LINGO1, KLHL27, DNAI3, SNX9, BANF1, ENSG00000283635, TOB2, LRRIQ3, CCDC43, ITPKC, LAD1, RNU7-169P, AL136131.3, RUNX3, SH3BGRL3, ABCG4, RN7SL63P, ENSG00000270273,
RNU6-1122P, HSF2, PTOV1-AS1, ENSG00000224322, AS3MT, TMEM117, PLD5, SNORD105, MTHFSD, KLF2P2, RNF38, SMG7-AS1, RN7SL308P, PSTPIP2, MFSD12, SETD5, RABGGTA, AL392172.1, CYP2R1, AC063976.1, CTSH, MECOM, EIF4A1P7, ENSG00000178734, STAM,
CUL4A, NFRKB, AP001412.1, THAP1, TTLL3, GGA1, UBE2K, PRR14, ENSG00000266824, TPGS2, RPL7L1, CDK19, BTN2A1, KLHL35, NBPF25P, LAPTM4A, TMED7-TICAM2, RAB17-DT, ZNF625, ELOC, TUBA4B, SMARCAD1, DNAI1, CCT5, AC087190.2,
ARHGEF37, DDX1, ENSG00000249650, HSP90AB1, SSU72-AS1, OLA1, RHOH, SCUBE1, PEBP1, EXO5, AL159153.1, CMTR1, CDIN1, PSMA2, TRIM6-TRIM34, IP6K2, ZFP1, MTMR9, C9orf50, LETM1, RHCE, AC020659.2, ENSG00000237236, B4GALT3, TNF,
DIAPH1-AS1, CBR1, ZNF594-DT, BAMBI, MFSD2A, SLC71A3P, MRPL44, OST4, TRABD, EYA2, CYFIP2, PLBD1, ENSG00000228274, AC022182.1, MEX3C, SYNJ2BP-COX16, PPIB, HYI, ROM1, NT5C3B, ARHGAP17, LETM2, ENSG00000265028, FRMPD2, ZNF692,
DARS1, ACOT8, LOC101927608, ENSG00000279609, RNMT, AC022364.1, ENSG00000241622, CCNYL2, LOC101927588, AC004584.3, CAPNS1P1, ENSG00000258620, CYB5A, RPL4P1, MAP7D3, EMC6, ENTPD6, AC079336.1, SIRAL2, ZYG11A, PVR, SLC2A11, GDA, AL732292.2, SORD,
LOC100419774, AP003068.1, SIAH2, RN7SL455P, USP1, PLAGL1, DEDD, HSPA6, SYT8, SEPTIN11, TCTN3, ENSG00000253258, ENSG00000213423, CDYL-AS1, ENSG00000261220, ENSG00000271784, LINC01402, SIM2, MTATP8P2, PCOLCE2, C16orf46-AS1, PIP5KL1, HOXA-AS3, AZI2, ENSG00000261437,
ZNF559-ZNF177, LOC124900425, FBXW4, SNORD118, FAM217B, RPS6KA5, ENSG00000233547, S100A13, ENSG00000236928, RESF1, ENSG00000274269, FGD5-AS1, AP000892.1, RASL10A, PDS5A, CCDC66, ENSG00000269646, POLR3H, FRS3, ENSG00000244479, AL031772.1, BIVM, HEXIM1, FUT8, MRPL9,
DGLUCY, SLC39A1, ZNF823, ENSG00000275834, SF3B6, AL355112.1, CAPN15, TEX9, PACRG, DDIAS, EHD2, NFE2L3, CHEK1, BLVRBP1, OTUD6B-AS1, MIR17HG, UBE4A, DOK2, FAM193A, DPH5-DT, RPL23A, UBE2E2, ENSG00000234062, MTX2, BICDL2,
ZNF512B, DNAJC19, GNRHR2, AP3S1, PARLP2, ARMC1, RBM33, TAOK1, POFUT2, AC003991.1, PAK1IP1, ANKRD27, ZMYM4, SCN8A, CTTNBP2, FHIP1B, TTC39A-AS1, LOC107987014, NKX2-1, ADORA2A, POLR3B, CEP120, GSK3B-DT, TMSB4X, ENSG00000270177,
ENSG00000235988, NCBP1, CMAS, AC048341.2, TEDC2, IQGAP1, ENSG00000235586, PUSL1, ENSG00000258384, TRPM2, SLC25A42, CTAGE1, ENSG00000273217, POLR1E, LINC03235, KNL1, C1RL, ENSG00000245904, C14orf39, IGHVII-44-2, ABCF1, NEIL2, ENSG00000251161, NDUFA6, DCBLD2,
DNAI7, SIX4, RNF139-DT, ENSG00000259522, ENSG00000176912, HDGFL2, CARS2, HDHD2, FARP2, TCEAL1, TMEM147-AS1, HACE1, TNK2, BARD1, RBM12B-DT, LINC01750, IMPACT, ZNF396, HOXC10, RNVU1-26, ENSG00000235010, COPE, CAPN12, THBS1, ZNF566-AS1,
ELMOD3, NINL, ENSG00000255236, HSP90AA1, DHPS, ZNF607, TBC1D19, STK16, AVPI1, AKR1C2, UBXN4, AC243829.1, KCMF1, RPL26P29, SSH3, ZNF451, PAXBP1, MZT2A, MIER2, COMMD7, ZC3H12D, DHDH, PLEKHA8P1, CCL28, ENSG00000259589,
CCNB2, ENSG00000257135, RN7SL180P, IL10RA, MRPL53, TMEM63B, ADSL, AC021242.3, HEXIM2, FGGY, AC106037.3, ENSG00000256803, EMC1, AC006065.3, SLTM, COMMD3-BMI1, FARP1, MAP3K15, LOC101928782, ZDHHC20, SUGT1-DT, TNFRSF10A, ENSG00000279809, FZD9, VTI1B,
ENSG00000224040, ENSG00000237436, MRPL57, SRD5A3, ENSG00000228782, LINC02709, CIAO1, CLPB, RN7SKP253, ENSG00000272617, TNFRSF13B, LOC100419928, ENDOV, MRPL33, PIP5K1C, SEPSECS, TMTC3, MLH3, AC092171.4, NDUFV1-DT, TMPRSS12, GNA12, RIF1, CDC37, ENSG00000254791,
ENSG00000272734, HLA-A, POU2F1, DOCK6, DAG1, SPPL2A, SLC15A2, VASP, SS18L2, RUFY4, ATP6V1C1, SLC49A3, TMEM42, ENSG00000213204, ZNF852, TRMT44, KLHL32, LEMD2, ADCY3, AGO1, ENSG00000241695, RFX4, PHYHIP, TLNRD1, LOC391092,
OTUD1, SKA3, KCNH5, AL392046.1, AC010632.1, ITGBL1, ZFAND1, BBX, WDR36, TMEM59, LOC402229, EIF3M, PDXK, SNORA73A, CSTF2, GNA11, IL12B, GTF3C4, ALKBH4, SYS1-DBNDD2, RNF11, LRRC37A16P, EML6, SLC39A13-AS1, MIR3199-2,
CASTOR1, TNFRSF10C, PLCG1, CCN2, CCDC90B, HPR, ELAPOR2, EXT1, TUBA1A, ENSG00000272162, KIF26A, DCDC2B, ENSG00000228801, SLC25A40, SPANXB1, HYKK, HLA-L, AC004080.2, ARF1, ENSG00000273184, HMGN1, GDPD5, AKAP6, TEPSIN, PRDX6,
FAM229B, FOXD3-AS1, ENSG00000234571, CRADD-AS1, SAC3D1, CARD10, ITSN2, DSP-AS1, DNAJC3-DT, AC015726.2, ANKRD34A, DPP8, STING1, IFNAR1, SLC33A2, FBXO17, RHBDL3, C9orf85, KCNC3, EMG1-1, PLLP, NIPSNAP2, CUL7, CEBPE, SRRM5,
ODC1, SLF2, DDX43P3, ENSG00000267582, SKIDA1, U91328.3, ESR1, SLC25A52, TLL2, ENSG00000225675, AC069542.2, RTCA, MRPL19, GALE, ENSG00000276087, CCDC144CP, S100A11, KPNA4, GDAP2, KAZALD1-DT, ENSG00000270419, LTV1, ZNF2, ACSL1, AL161729.2,
MRNIP-DT, WDR35, ZFP28-DT, SUMO1, ST8SIA1, SETMAR, DDIT4, MAPK15, ZNF570, ACSL4, DNPEP-AS1, THAP9, VWA3A, MMP11, ENSG00000273341, ENSG00000224128, ENSG00000228350, ABCC2, ENSG00000279631, MIR3912, NAPA, INMT, SRP68, INTS6, IL2RG,
UCHL1, ZNF234, ENSG00000259685, ATF7IP, EYA4, RFX7, TMCC1, ZNF142, ATP6V0E2, AIDA, FAM138B, POLDIP3, GLRX5, CHRNA6, DNAJC1, CFHR1, HSPA4, LOC100421173, PSMA6, POLR3G, UBE2W, EVA1B, ENSG00000151327, ZNF582, PSMD14,
CD19, LOC390332, SCPEP1, GNB2, IGFBP7-AS1, ENSG00000248577, ZNF219, PAQR5-DT, SYT14, FAM220A, ASF1A, RIPK1, APP, CACTIN, ENSG00000063587, C2orf69, MTCO1P58, PSIP1, MIR5188, AC006238.1, LOC105371200, MRPS9, ETV5, ZNF655, ENSG00000248925,
EXD3, HSD11B2, ELMOD2, RN7SL832P, PMAIP1, ENSG00000280064, MTND4LP7, TAPT1, SHPRH, RNF181, MCTP1, ENSG00000259943, ANKRD63, CFAP206, GNB4, ENSG00000258633, MAP1S, HDAC7, SLC35B2, TRIB3, ENSG00000116957, MYO3A, NDC1, YRDC, ENSG00000240050,
RNU1-108P, PLEKHH2, ENSG00000267147, RBM47, MGA, POFUT3, TTK, GLG1, EXOC5, MYCBP, ZNF341, ZNF596, SCAP, ZSCAN21, WIZ, ENSG00000176700, EZH2, AC007250.1, TMEM38A, RNF149, ENSG00000258982, CLEC16A, C17orf113, AC104662.2, SLC16A4,
CYB561D2, LOC100996437, AC011498.1, ENSG00000279198, FANCD2, NOL6, FUZ, RPIA, BAIAP2-DT, TMEM229B, CRLF3, MAP3K5, ENSG00000254966, AC245052.1, SRRM1, RNF122, SLC6A6, RN7SL124P, ANKRD49, FAM3A, RAB41, CDH1, FUT7, ENSG00000225531, TBC1D9B,
PACS2, MFAP4, SCHLAP1, UTP18, HIP1R, CIZ1, PHLDB2, OVOL1, CYP7B1, MYRF, NECAP2, ARL4C, DPYSL5, VCF2, PNPLA3, ZNF561, FAXC, AC008060.2, CUTC, PAF1, AP1S2, ENSG00000259467, DNAJA3, ENSG00000250622, ENSG00000280130,
PDPK1, PRICKLE3, ZNF682, MCM4, SLC5A9, TNFRSF6B, ALDOA, POP4, TMEM11, ENSG00000267312, COPB2, DGCR6L, DCHS2, ING2-DT, ADAMTS3, NCOA3, NRP1, ANKDD1B, LINC02981, VWA5B2, HEPH, KLHL24, ZNF174, SSH1, RNF213-AS1,
PIGP, CLN5, MAPK9-DT, PRMT3, ADHFE1, TADA1, AKAP8L, ENSG00000257198, GMPPA, MRPL39, CD63, TMEM127, EREG, PKM, CREB1, RNF145, PIWIL2, DPY19L1, ZNF667-AS1, AC073050.1, EPSTI1, MIR3143, MAP2K4P1, BAZ1B, SLC19A1,
MROH1, AC121338.2, ENSG00000227212, BDP1, PHF13, ZNF716, PNPLA7, RN7SKP288, RNF10, ITFG1, ZNF329, MELTF-AS1, LMO7-AS1, PARP8, ENSG00000248587, PGBD1, LINC00896, GNAL, MIRLET7IHG, PHAX, ENSG00000253216, FAM151B-DT, ENSG00000258677, NADK, LGALS8,
BCLAF1, CNTFR, CYB561A3, TIA1, PUM1, CNPY3, FARS2, BMP6, GCK, PER3, ENSG00000233885, PLAAT3, BAD, PKP2, STT3A-AS1, AL691482.3, SQSTM1, TTC39B, ZFAS1, GCHFR, SH2D6, LOC105375070, ADORA1, FBXO5, EPHX4,
SH3BGR, PRDX5, IPMK, LRP5, ENSG00000215067, SYT9-AS1, AHSG, OSBPL10-AS1, ENTPD2, TMEM87A, PDE4B, SCARNA13, LOC105372430, EIF4E, WDR20, ZNF853, PSMD7-DT, EPS15-AS1, ATN1, LINC01336, ENSG00000229703, UBE2D1, SNORD18B, CYP27A1, SMAGP,
LINC00847, RRAGC-DT, PSORS1C1, VAV2, ENSG00000237438, YBX3, ADSS1, ABRACL, SNRPD2, CUL9, HSF2BP, AL391069.3, SEPTIN10, RPS15AP39, PSMD5, ENSG00000158747, DSN1, MSTO1, ENSG00000220130, GIPC3, RUSC1, ENSG00000220483, JMJD8, TRAF6, PRICKLE2-AS3,
ENSG00000253512, RNFT2, HSPA14, HOXC4, ENSG00000268581, NUDT15, RPS4X, STK32C, DDX59, ENSG00000249741, PLD2, EIF3J-DT, ANLN, ITPKB-IT1, ELOVL2-AS1, AC009133.2, AL109923.1, REPIN1, CCDC39-AS1, MARCKS, SPICE1, SLX4IP, AC002428.1, SLC37A1, ALDH3B1,
HEMK1, ADGRA2, ABCC3, ENSG00000262560, NAXD, TYW5, FOXF1, DYRK3, PLAGL2, ABLIM2, MAN1B1-DT, ZFP69B, RNPS1, C10orf95-AS1, FNTB, TCAM1P, ENSG00000256248, ENSG00000272762, DRC11, KLK2, SIRT7, ORMDL2, ENSG00000266202, HCG9, ENSG00000255835,
RNF7, ZNF320, JRKL, ZBED3, ENSG00000254843, IL17RB, ABLIM3, PTGES2, AC092117.1, ANKRD23, CHCHD1, WNT1, LOC122526780, CRYBG2, FXR1, MIR4444-2, PSMB9, HNRNPR, CLN8-AS1, RASA2, AMD1, ENSG00000218809, RNF214, SCAT8, CLUL1,
PTPN9, LINC00200, ERVW-1, MIR5702, INSR, VGLL4, EIF4A2, LDB1, MIA3, LPAR5, TMEM144, TANGO6, RMDN2, CROCC, PPP1R3E, KCNIP2, MIR4783, ENSG00000279173, LOC124900315, AC018926.1, FIZ1, MTND4P10, RPN1, UBE2M, IQCE,
CCER1, ENSG00000271741, AAGAB, PGBD4, MIGA2, TMEM8B, TMEM132D-AS1, PDXDC2P-NPIPB14P, RBM42, C1QTNF8, ENSG00000273084, LINC02980, LOC375196, FAM174C, ENSG00000271949, ENSG00000259755, CES3, EXOSC1, CEBPZ, ENSG00000225521, ATF6, ASAP1, SAXO5, N4BP2, SAP30L,
PRSS21, MVD, SYNJ1, ENSG00000276413, TUSC3, SQLE-DT, BMPR1A, ENSG00000252410, MIA2-AS1, THBS3, ZNF821, PRXL2C, NDUFS2, SOS1, NEURL4, ITGAM, MINDY4B, ZSCAN5A, ENTREP3, MIMS2, CCDC24, ENSG00000273345, HSPA9, ENSG00000265342, AC090115.1,
REEP4, POLE4, GULP1, ENSG00000258605, Z94721.1, OAT, SRRM3, AL606468.1, UBE2I, ENSG00000277599, COTL1, GPR3, HLA-E, CILK1, TRIM46, ENSG00000248711, ABHD16A, MSH5, STARD3NL, TBKBP1, GPX7, COG5, MX2, LINC02352, ENSG00000270209,
C1orf220, GNL2, MRFAP1L1, UCHL1-DT, LARP4, NEXN, ENSG00000249846, HYAL2, OBI1, TMEM187, WDR18, MIR378A, ENSG00000258704, ANAPC1, CLCF1, MORF4L1, TSPAN33, NBPF12, RNU6-1160P, EIF5A, ENSG00000227036, MYEF2, GRIN2B, SEC63, WBP2,
NUP93, SERINC2, SCO1, CCNL2, ENSG00000258754, PAFAH1B3, MXD1, ADNP, JSRP1, GRTP1, LINC02908, GRAP2, DENND3-AS1, CCDC157

Factor: ZFX (zinc finger protein X-linked)
